Organism: Mus musculus
Source: miEAA, miRPathDB GO Biological process mature

microRNAs (3):
- mmu-miR-135a-5p
- mmu-miR-135b-5p
- mmu-miR-378a-3p

microRNA set: immune system development
